Organism: Mus musculus
Source: miEAA, miRTarBase mature

microRNAs (1):
- mmu-miR-27a-3p

microRNA set: Tcirg1
